# regulation of regulatory ncRNA processing

Organism: Bos taurus
Source: Gene Ontology annotations
Aspect: biological process
Evidence codes: IBA biological aspect of ancestor

Any process that modulates the frequency, rate or extent of regulatory non-coding RNA processing.

Genes annotated directly (2):
- PRKRA (protein activator of interferon induced protein kinase EIF2AK2): involved in, IBA
- TARBP2 (TARBP2 subunit of RISC loading complex): involved in, IBA

Further genes annotated to more specific terms (7):
- BCDIN3D (BCDIN3 domain containing RNA methyltransferase)
- BMP4 (bone morphogenetic protein 4)
- DGCR8 (DGCR8 microprocessor complex subunit)
- STAT3 (signal transducer and activator of transcription 3)
- TGFB1 (transforming growth factor beta 1)
- TRUB1 (TruB pseudouridine synthase family member 1)
- ZC3H10 (zinc finger CCCH-type containing 10)

Identifier: GO:0070920
Synonyms: regulation of gene silencing by RNA, production of guide RNA; regulation of gene silencing by RNA, production of small RNA
Parent terms: is a regulation of gene silencing by regulatory ncRNA; is a regulation of primary metabolic process
Regulates: regulates regulatory ncRNA processing
Child terms with annotated genes: regulation of siRNA processing (1); regulation of miRNA processing (8)
